Organism: Homo sapiens
Source: miEAA, miRWalk Pathways mature

microRNAs (134):
hsa-miR-141-3p, hsa-miR-1307-3p, hsa-miR-93-3p, hsa-miR-16-5p, hsa-miR-199a-5p, hsa-miR-19a-3p, hsa-miR-484, hsa-miR-215-5p, hsa-miR-15a-5p, hsa-miR-155-5p, hsa-miR-25-3p, hsa-miR-186-5p, hsa-miR-33a-5p, hsa-miR-146a-5p, hsa-miR-27b-5p, hsa-miR-940, hsa-miR-106b-5p, hsa-miR-744-3p, hsa-miR-26b-5p, hsa-miR-1180-3p, hsa-miR-29c-3p, hsa-let-7b-5p, hsa-miR-335-5p, hsa-miR-197-3p, hsa-miR-324-5p,
hsa-miR-200a-3p, hsa-miR-296-3p, hsa-miR-877-3p, hsa-let-7e, hsa-miR-124-3p, hsa-miR-362-3p, hsa-miR-221-3p, hsa-miR-142-3p, hsa-miR-1227-3p, hsa-miR-99b-3p, hsa-miR-644a, hsa-miR-21-5p, hsa-miR-532-3p, hsa-miR-361-5p, hsa-miR-133a-3p, hsa-miR-372-3p, hsa-miR-320c, hsa-miR-10b-5p, hsa-miR-337-3p, hsa-miR-455-3p, hsa-miR-211-5p, hsa-mir-31, hsa-miR-138-5p, hsa-miR-125b-5p, hsa-let-7c-5p,
hsa-miR-30c-5p, hsa-miR-769-3p, hsa-let-7e-5p, hsa-miR-194-5p, hsa-miR-23b-3p, hsa-miR-34a-5p, hsa-miR-103a-3p, hsa-miR-1303, hsa-miR-374b-5p, hsa-miR-200c-3p, hsa-miR-125a-5p, hsa-miR-222-3p, hsa-miR-128-3p, hsa-miR-99b-5p, hsa-miR-24-3p, hsa-miR-877-5p, hsa-miR-100-5p, hsa-miR-30a-5p, hsa-miR-320a-3p, hsa-miR-196a-5p, hsa-miR-22-3p, hsa-miR-214-3p, hsa-miR-1-3p, hsa-miR-324-3p, hsa-miR-760,
hsa-miR-210-3p, hsa-miR-122-5p, hsa-miR-652-3p, hsa-miR-98-5p, hsa-miR-1226-3p, hsa-miR-1295a, hsa-miR-93-5p, hsa-miR-27a-3p, hsa-miR-17-3p, hsa-miR-185-5p, hsa-miR-133b, hsa-miR-200b-3p, hsa-miR-342-3p, hsa-miR-10a-5p, hsa-miR-326, hsa-miR-1301-3p, hsa-miR-19b-3p, hsa-miR-193b-3p, hsa-miR-17-5p, hsa-miR-331-3p, hsa-miR-423-5p, hsa-miR-559, hsa-miR-425-5p, hsa-miR-204-5p, hsa-miR-26a-2-3p,
hsa-miR-31-5p, hsa-miR-548d-3p, hsa-miR-7-5p, hsa-miR-9-5p, hsa-miR-205-5p, hsa-miR-519a-3p, hsa-miR-26a-5p, hsa-miR-199b-5p, hsa-miR-132-3p, hsa-miR-216b-5p, hsa-miR-101-3p, hsa-miR-148b-3p, hsa-miR-96-5p, hsa-miR-378a-3p, hsa-miR-548b-3p, hsa-miR-192-5p, hsa-miR-744-5p, hsa-miR-149-5p, hsa-miR-615-3p, hsa-miR-302d-3p, hsa-miR-1229-3p, hsa-let-7a-5p, hsa-miR-92a-3p, hsa-miR-375-3p, hsa-miR-935,
hsa-miR-421, hsa-miR-429, hsa-miR-542-5p, hsa-miR-301b-3p, hsa-miR-3176, hsa-miR-183-5p, hsa-miR-181a-5p, hsa-miR-130b-3p, hsa-miR-145-5p

microRNA set: P00012 Cadherin signaling pathway
